Organism: Bos taurus
Source: Gene Ontology annotations
Aspect: biological process
Evidence codes: IBA biological aspect of ancestor; IEA electronic annotation

Genes annotated directly (4):
- DMC1 (DNA meiotic recombinase 1): involved in, IBA
- MEIOC (meiosis specific with coiled-coil domain): involved in, IEA
- RAD50 (RAD50 double strand break repair protein): involved in, IBA
- RAD51 (RAD51 recombinase): involved in, IBA

Further genes annotated to more specific terms (29):
- HORMAD1 (HORMA domain containing 1)
- SYCE3 (synaptonemal complex central element protein 3)
- C3H1orf146 (chromosome 3 C1orf146 homolog)
- TEX11 (testis expressed 11)
- C10H14orf39 (chromosome 10 C14orf39 homolog)
- RNF212B (ring finger protein 212B)
- A0A3Q1LIK2
- NCAPD3 (non-SMC condensin II complex subunit D3)
- SPATA22 (spermatogenesis associated 22)
- HORMAD2 (HORMA domain containing 2)
- IHO1 (interactor of HORMAD1 1)
- SYCE1 (synaptonemal complex central element protein 1)
- TERB2 (telomere repeat binding bouquet formation protein 2)
- SYCE1L (synaptonemal complex central element protein 1 like)
- BAG6 (BAG cochaperone 6)
- SIRT7 (sirtuin 7)
- SHOC1 (shortage in chiasmata 1)
- NCAPH2 (non-SMC condensin II complex subunit H2)
- TEX12 (testis expressed 12)
- TRIP13 (thyroid hormone receptor interactor 13)
- SYCP1 (synaptonemal complex protein 1)
- MEI4 (meiotic double-stranded break formation protein 4)
- TEX15 (testis expressed 15, meiosis and synapsis associated)
- TERB1 (telomere repeat binding bouquet formation protein 1)
- PSMC3IP (PSMC3 interacting protein)
- SKP1 (S-phase kinase associated protein 1)
- KASH5 (KASH domain containing 5)
- FANCD2 (FA complementation group D2)
- MSH5 (mutS homolog 5)

GO term: chromosome organization involved in meiotic cell cycle
A process of chromosome organization that is involved in a meiotic cell cycle.
Identifier: GO:0070192
Synonyms: chromosome organisation involved in meiosis; meiotic chromosome organization
Parent terms: is a chromosome organization; is a meiotic cell cycle process
Child terms with annotated genes: homologous chromosome pairing at meiosis (29); synaptonemal complex assembly (16); meiotic chromosome condensation (2); meiotic telomere clustering (2)
